# P0 spindle rotation failure early emb

Organism: Caenorhabditis elegans
Source: WormBase phenotype annotations

P0 spindle fails to rotate and extends perpendicular to the long axis of the embryo.

Genes whose perturbation gives this phenotype (15):
- aos-1 (SUMO-activating enzyme subunit aos-1): (RNAi) WBPaper00005599
- cpsf-2 (putative cleavage and polyadenylation specificity factor subunit 2): (RNAi) WBPaper00005599
- cpsf-4 (Cleavage and polyadenylation specificity factor subunit 4): (RNAi) WBPaper00005599
- knl-3 (Kinetochore NuLl): (RNAi) WBPaper00005599
- let-99 (Protein let-99): (RNAi) WBPaper00005599
- mbk-2 (Dual specificity tyrosine-phosphorylation-regulated kinase mbk-2): (RNAi) WBPaper00005599
- mom-2 (Protein mom-2): (RNAi) WBPaper00005599
- npp-1 (Nucleoporin Nup54 alpha-helical domain-containing protein): (RNAi) WBPaper00005599
- ptr-2 (SSD domain-containing protein): (RNAi) WBPaper00005599
- rnr-2 (Ribonucleoside-diphosphate reductase small chain): (RNAi) WBPaper00005599
- rpn-3 (26S proteasome non-ATPase regulatory subunit 3): (RNAi) WBPaper00005599
- T10B5.3 (Small-subunit processome Utp12 domain-containing protein;Utp12 domain-containing protein): (RNAi) WBPaper00005599
- wdr-20 (WD repeat-containing protein 20 homolog;WD_REPEATS_REGION domain-containing protein): (RNAi) WBPaper00005599
- ZK1127.5 (putative RNA 3'-terminal phosphate cyclase-like protein): (RNAi) WBPaper00005599
- zyg-11 (Early embryogenesis protein zyg-11): (RNAi) WBPaper00005599

Identifier: WBPhenotype:0001108
Parent terms: is a spindle rotation defective early emb
